Organism: Mus musculus
Source: TransmiR v3, ChIP-seq

Level 1: binding at a predicted promoter (151):
mmu-let-7i, mmu-mir-101c, mmu-mir-10a, mmu-mir-1195, mmu-mir-12180, mmu-mir-12181, mmu-mir-12185, mmu-mir-12186, mmu-mir-12187, mmu-mir-12188, mmu-mir-12191, mmu-mir-12192, mmu-mir-12193, mmu-mir-12194, mmu-mir-12196, mmu-mir-12197, mmu-mir-12200, mmu-mir-12201, mmu-mir-12202, mmu-mir-12203, mmu-mir-12206, mmu-mir-1224, mmu-mir-1231, mmu-mir-124-3, mmu-mir-126a,
mmu-mir-1271, mmu-mir-130a, mmu-mir-132, mmu-mir-135b, mmu-mir-137, mmu-mir-138-2, mmu-mir-144, mmu-mir-146b, mmu-mir-181c, mmu-mir-181d, mmu-mir-187, mmu-mir-1893, mmu-mir-1900, mmu-mir-1901, mmu-mir-1905, mmu-mir-1928, mmu-mir-1932, mmu-mir-1945, mmu-mir-1946b, mmu-mir-1956, mmu-mir-1962, mmu-mir-1963, mmu-mir-1970b, mmu-mir-1970c, mmu-mir-204,
mmu-mir-212, mmu-mir-218-2, mmu-mir-219a-1, mmu-mir-26a-1, mmu-mir-2861, mmu-mir-3063, mmu-mir-3083, mmu-mir-3083b, mmu-mir-3086, mmu-mir-3089, mmu-mir-3104, mmu-mir-326, mmu-mir-342, mmu-mir-3473c, mmu-mir-34a, mmu-mir-3960, mmu-mir-3962, mmu-mir-3965, mmu-mir-451a, mmu-mir-484, mmu-mir-497b, mmu-mir-499, mmu-mir-505, mmu-mir-5103, mmu-mir-5104b,
mmu-mir-5112, mmu-mir-5119, mmu-mir-5124a, mmu-mir-5126, mmu-mir-5129, mmu-mir-5135, mmu-mir-5136, mmu-mir-5615-1, mmu-mir-5615-2, mmu-mir-5620, mmu-mir-5627, mmu-mir-5710, mmu-mir-6236, mmu-mir-6244, mmu-mir-6335, mmu-mir-6347, mmu-mir-6364, mmu-mir-6369, mmu-mir-6376, mmu-mir-6394, mmu-mir-6397, mmu-mir-6399, mmu-mir-6402, mmu-mir-6409, mmu-mir-6410,
mmu-mir-6415, mmu-mir-6417, mmu-mir-688, mmu-mir-6899, mmu-mir-692-3, mmu-mir-6939, mmu-mir-695, mmu-mir-6974, mmu-mir-6977, mmu-mir-6980, mmu-mir-6981, mmu-mir-6995, mmu-mir-7004, mmu-mir-701, mmu-mir-7011, mmu-mir-7012, mmu-mir-7047, mmu-mir-7055, mmu-mir-7057, mmu-mir-7061, mmu-mir-708, mmu-mir-7085, mmu-mir-7091, mmu-mir-713, mmu-mir-718,
mmu-mir-721, mmu-mir-7223, mmu-mir-7224, mmu-mir-7226, mmu-mir-7227, mmu-mir-7229, mmu-mir-7235, mmu-mir-7237, mmu-mir-762, mmu-mir-7654, mmu-mir-7671, mmu-mir-804, mmu-mir-8091, mmu-mir-8092, mmu-mir-8095, mmu-mir-8096, mmu-mir-8099-1, mmu-mir-8105, mmu-mir-8109, mmu-mir-8111, mmu-mir-8115, mmu-mir-8116, mmu-mir-8120, mmu-mir-9-2, mmu-mir-9-3,
mmu-mir-9718

Level 2: binding at a promoter supported by high-throughput data (555):
mmu-let-7a-1, mmu-let-7d, mmu-let-7e, mmu-let-7f-1, mmu-let-7g, mmu-mir-101a, mmu-mir-101b, mmu-mir-103-1, mmu-mir-103-2, mmu-mir-106b, mmu-mir-107, mmu-mir-1190, mmu-mir-1191a, mmu-mir-1192, mmu-mir-1198, mmu-mir-1199, mmu-mir-1249, mmu-mir-125a, mmu-mir-128-1, mmu-mir-1291, mmu-mir-1306, mmu-mir-130b, mmu-mir-139, mmu-mir-140, mmu-mir-142a,
mmu-mir-147, mmu-mir-148a, mmu-mir-148b, mmu-mir-151, mmu-mir-152, mmu-mir-153, mmu-mir-155, mmu-mir-15a, mmu-mir-15b, mmu-mir-16-1, mmu-mir-16-2, mmu-mir-1668, mmu-mir-17, mmu-mir-182, mmu-mir-183, mmu-mir-1839, mmu-mir-1843a, mmu-mir-1843b, mmu-mir-185, mmu-mir-186, mmu-mir-188, mmu-mir-1892, mmu-mir-1894, mmu-mir-1896, mmu-mir-1898,
mmu-mir-18a, mmu-mir-1902, mmu-mir-1907, mmu-mir-191, mmu-mir-1927, mmu-mir-1929, mmu-mir-1930, mmu-mir-1931, mmu-mir-1933, mmu-mir-1934, mmu-mir-1938, mmu-mir-193a, mmu-mir-1942, mmu-mir-1943, mmu-mir-1947, mmu-mir-1948, mmu-mir-1949, mmu-mir-1950, mmu-mir-1951, mmu-mir-1954, mmu-mir-1957a, mmu-mir-1958, mmu-mir-1960, mmu-mir-1964, mmu-mir-1966,
mmu-mir-1967, mmu-mir-1968, mmu-mir-1981, mmu-mir-1982, mmu-mir-19a, mmu-mir-19b-1, mmu-mir-1b, mmu-mir-207, mmu-mir-20a, mmu-mir-210, mmu-mir-211, mmu-mir-2139, mmu-mir-219b, mmu-mir-219c, mmu-mir-21a, mmu-mir-22, mmu-mir-223, mmu-mir-23a, mmu-mir-23b, mmu-mir-24-1, mmu-mir-24-2, mmu-mir-25, mmu-mir-26a-2, mmu-mir-26b, mmu-mir-27a,
mmu-mir-27b, mmu-mir-28a, mmu-mir-290a, mmu-mir-291a, mmu-mir-291b, mmu-mir-292a, mmu-mir-293, mmu-mir-294, mmu-mir-295, mmu-mir-297a-2, mmu-mir-297a-3, mmu-mir-297a-4, mmu-mir-297b, mmu-mir-297c, mmu-mir-29a, mmu-mir-29b-1, mmu-mir-29b-2, mmu-mir-29c, mmu-mir-301a, mmu-mir-301b, mmu-mir-3057, mmu-mir-3058, mmu-mir-3060, mmu-mir-3062, mmu-mir-3064,
mmu-mir-3066, mmu-mir-3067, mmu-mir-3068, mmu-mir-3069, mmu-mir-3073a, mmu-mir-3075, mmu-mir-3076, mmu-mir-3077, mmu-mir-3081, mmu-mir-3082, mmu-mir-3084-1, mmu-mir-3084-2, mmu-mir-3087, mmu-mir-3088, mmu-mir-3091, mmu-mir-3092, mmu-mir-3094, mmu-mir-3095, mmu-mir-3097, mmu-mir-3098, mmu-mir-30a, mmu-mir-30c-1, mmu-mir-30c-2, mmu-mir-30d, mmu-mir-30e,
mmu-mir-31, mmu-mir-3101, mmu-mir-3102, mmu-mir-3103, mmu-mir-3108, mmu-mir-3109, mmu-mir-3112, mmu-mir-32, mmu-mir-320, mmu-mir-324, mmu-mir-33, mmu-mir-330, mmu-mir-331, mmu-mir-335, mmu-mir-339, mmu-mir-343, mmu-mir-345, mmu-mir-3473a, mmu-mir-3473d, mmu-mir-3473e, mmu-mir-3473g, mmu-mir-3474, mmu-mir-350, mmu-mir-3535, mmu-mir-3569,
mmu-mir-3572, mmu-mir-361, mmu-mir-3618, mmu-mir-362, mmu-mir-3620, mmu-mir-378a, mmu-mir-3967, mmu-mir-3971, mmu-mir-423, mmu-mir-425, mmu-mir-449a, mmu-mir-449b, mmu-mir-449c, mmu-mir-466a, mmu-mir-466b-1, mmu-mir-466b-2, mmu-mir-466b-3, mmu-mir-466b-4, mmu-mir-466b-5, mmu-mir-466b-6, mmu-mir-466b-7, mmu-mir-466b-8, mmu-mir-466c-1, mmu-mir-466c-2, mmu-mir-466c-3,
mmu-mir-466d, mmu-mir-466e, mmu-mir-466f-1, mmu-mir-466f-2, mmu-mir-466f-3, mmu-mir-466g, mmu-mir-466h, mmu-mir-466l, mmu-mir-466m, mmu-mir-466n, mmu-mir-466o, mmu-mir-466p, mmu-mir-466q, mmu-mir-467a-1, mmu-mir-467a-10, mmu-mir-467a-2, mmu-mir-467a-3, mmu-mir-467a-4, mmu-mir-467a-5, mmu-mir-467a-6, mmu-mir-467a-7, mmu-mir-467a-8, mmu-mir-467a-9, mmu-mir-467b, mmu-mir-467c,
mmu-mir-467d, mmu-mir-467e, mmu-mir-486a, mmu-mir-491, mmu-mir-500, mmu-mir-501, mmu-mir-5046, mmu-mir-5098, mmu-mir-5100, mmu-mir-5101, mmu-mir-5106, mmu-mir-5113, mmu-mir-5114, mmu-mir-5116, mmu-mir-5122, mmu-mir-5123, mmu-mir-5125, mmu-mir-5128, mmu-mir-5130, mmu-mir-5131, mmu-mir-5132, mmu-mir-5133, mmu-mir-5134, mmu-mir-532, mmu-mir-546,
mmu-mir-5616, mmu-mir-5617, mmu-mir-5618, mmu-mir-5619, mmu-mir-5621, mmu-mir-5622, mmu-mir-5623, mmu-mir-5624, mmu-mir-5625, mmu-mir-574, mmu-mir-6241, mmu-mir-6345, mmu-mir-6353, mmu-mir-6359, mmu-mir-6371, mmu-mir-6374, mmu-mir-6387, mmu-mir-6391, mmu-mir-6392, mmu-mir-6400, mmu-mir-6403, mmu-mir-6407, mmu-mir-6418, mmu-mir-6516, mmu-mir-6537,
mmu-mir-6539, mmu-mir-6541, mmu-mir-664, mmu-mir-669a-1, mmu-mir-669a-10, mmu-mir-669a-11, mmu-mir-669a-12, mmu-mir-669a-2, mmu-mir-669a-3, mmu-mir-669a-4, mmu-mir-669a-5, mmu-mir-669a-6, mmu-mir-669a-7, mmu-mir-669a-8, mmu-mir-669a-9, mmu-mir-669b, mmu-mir-669c, mmu-mir-669d, mmu-mir-669d-2, mmu-mir-669e, mmu-mir-669f, mmu-mir-669g, mmu-mir-669h, mmu-mir-669i, mmu-mir-669j,
mmu-mir-669k, mmu-mir-669l, mmu-mir-669m-1, mmu-mir-669m-2, mmu-mir-669o, mmu-mir-669p-1, mmu-mir-669p-2, mmu-mir-671, mmu-mir-676, mmu-mir-6769b, mmu-mir-677, mmu-mir-678, mmu-mir-686, mmu-mir-687, mmu-mir-6896, mmu-mir-6897, mmu-mir-6898, mmu-mir-690, mmu-mir-6900, mmu-mir-6901, mmu-mir-6902, mmu-mir-6903, mmu-mir-6904, mmu-mir-6905, mmu-mir-6907,
mmu-mir-6908, mmu-mir-6909, mmu-mir-6910, mmu-mir-6911, mmu-mir-6912, mmu-mir-6913, mmu-mir-6914, mmu-mir-6915, mmu-mir-6916, mmu-mir-6917, mmu-mir-6918, mmu-mir-6919, mmu-mir-692-1, mmu-mir-6920, mmu-mir-6921, mmu-mir-6922, mmu-mir-6925, mmu-mir-6926, mmu-mir-6927, mmu-mir-6928, mmu-mir-6929, mmu-mir-693, mmu-mir-6930, mmu-mir-6931, mmu-mir-6932,
mmu-mir-6933, mmu-mir-6934, mmu-mir-6935, mmu-mir-6936, mmu-mir-6937, mmu-mir-6938, mmu-mir-6940, mmu-mir-6942, mmu-mir-6943, mmu-mir-6944, mmu-mir-6945, mmu-mir-6946, mmu-mir-6947, mmu-mir-6948, mmu-mir-6950, mmu-mir-6951, mmu-mir-6952, mmu-mir-6953, mmu-mir-6954, mmu-mir-6955, mmu-mir-6956, mmu-mir-6958, mmu-mir-6959, mmu-mir-6960, mmu-mir-6961,
mmu-mir-6962, mmu-mir-6963, mmu-mir-6964, mmu-mir-6965, mmu-mir-6966, mmu-mir-6967-1, mmu-mir-6967-2, mmu-mir-6968, mmu-mir-697, mmu-mir-6970, mmu-mir-6971, mmu-mir-6975, mmu-mir-6976, mmu-mir-6979, mmu-mir-698, mmu-mir-6984, mmu-mir-6985, mmu-mir-6986, mmu-mir-6987, mmu-mir-6988, mmu-mir-6989, mmu-mir-6990, mmu-mir-6991, mmu-mir-6992, mmu-mir-6993,
mmu-mir-6994, mmu-mir-6996, mmu-mir-6997, mmu-mir-6998, mmu-mir-6999, mmu-mir-700, mmu-mir-7000, mmu-mir-7001, mmu-mir-7002, mmu-mir-7003, mmu-mir-7005, mmu-mir-7006, mmu-mir-7008, mmu-mir-7009, mmu-mir-7013, mmu-mir-7015, mmu-mir-7016, mmu-mir-7017, mmu-mir-7019, mmu-mir-702, mmu-mir-7020, mmu-mir-7021, mmu-mir-7022, mmu-mir-7023, mmu-mir-7024,
mmu-mir-7026, mmu-mir-7027, mmu-mir-7028, mmu-mir-7029, mmu-mir-7030, mmu-mir-7031, mmu-mir-7032, mmu-mir-7033, mmu-mir-7034, mmu-mir-7035, mmu-mir-7036a, mmu-mir-7036b, mmu-mir-7037, mmu-mir-7038, mmu-mir-7039, mmu-mir-704, mmu-mir-7040, mmu-mir-7041, mmu-mir-7042, mmu-mir-7044, mmu-mir-7045, mmu-mir-7046, mmu-mir-7048, mmu-mir-7049, mmu-mir-705,
mmu-mir-7051, mmu-mir-7052, mmu-mir-7053, mmu-mir-7054, mmu-mir-7059, mmu-mir-706, mmu-mir-7060, mmu-mir-7063, mmu-mir-7064, mmu-mir-7065, mmu-mir-7067, mmu-mir-7068, mmu-mir-7069, mmu-mir-707, mmu-mir-7070, mmu-mir-7071, mmu-mir-7073, mmu-mir-7074, mmu-mir-7075, mmu-mir-7077, mmu-mir-7078, mmu-mir-7079, mmu-mir-7080, mmu-mir-7081, mmu-mir-7082,
mmu-mir-7083, mmu-mir-7084, mmu-mir-7087, mmu-mir-7088, mmu-mir-7089, mmu-mir-709, mmu-mir-7090, mmu-mir-7092, mmu-mir-7115, mmu-mir-7116, mmu-mir-7117, mmu-mir-7118, mmu-mir-7119, mmu-mir-719, mmu-mir-7212, mmu-mir-7219, mmu-mir-7225, mmu-mir-7231, mmu-mir-7236, mmu-mir-7238, mmu-mir-744, mmu-mir-7578, mmu-mir-760, mmu-mir-761, mmu-mir-7646,
mmu-mir-7647, mmu-mir-7648, mmu-mir-7650, mmu-mir-7651, mmu-mir-7652, mmu-mir-7653, mmu-mir-7655, mmu-mir-7656, mmu-mir-7657, mmu-mir-7658, mmu-mir-7659, mmu-mir-7660, mmu-mir-7661, mmu-mir-7662, mmu-mir-7663, mmu-mir-7665, mmu-mir-7666, mmu-mir-7667, mmu-mir-7668, mmu-mir-7669, mmu-mir-7670, mmu-mir-7672, mmu-mir-7673, mmu-mir-7674, mmu-mir-7675,
mmu-mir-7677, mmu-mir-7682, mmu-mir-7687, mmu-mir-7a-1, mmu-mir-7b, mmu-mir-8090, mmu-mir-8093, mmu-mir-8094, mmu-mir-8097, mmu-mir-8098, mmu-mir-8100, mmu-mir-8101, mmu-mir-8102, mmu-mir-8103, mmu-mir-8104, mmu-mir-8106, mmu-mir-8107, mmu-mir-8108, mmu-mir-8114, mmu-mir-8118, mmu-mir-872, mmu-mir-877, mmu-mir-879, mmu-mir-92a-1, mmu-mir-92b,
mmu-mir-93, mmu-mir-96, mmu-mir-9768, mmu-mir-9769, mmu-mir-99b

Transcription factor: Sin3a (SIN3 transcription regulator family member A)
